Organism: Homo sapiens
Source: miEAA, miRTarBase mature

microRNAs (12):
- hsa-miR-1226-3p
- hsa-miR-197-3p
- hsa-miR-219b-3p
- hsa-miR-2355-3p
- hsa-miR-302f
- hsa-miR-370-3p
- hsa-miR-4286
- hsa-miR-4311
- hsa-miR-4733-3p
- hsa-miR-6500-3p
- hsa-miR-676-3p
- hsa-miR-6893-3p

microRNA set: MRM2
